Familial cerebral saccular aneurysm
Homo sapiens, Orphanet rare diseases and associated genes

A rare genetic neurovascular malformation characterized by sac-like bulging of cerebral arteries due to weakening of the endothelial layer. Familial occurrence is suspected when two or more affected first- to third-degree relatives are present in a family. Aneurysms may remain asymptomatic throughout life, or rupture and thereby cause potentially life-threatening subarachnoid hemorrhage. Patients with familial cerebral saccular aneurysm are more likely to develop more than one brain aneurysm, are at greater risk of rupture, and tend to have poorer outcome after rupture than patients with sporadic cerebral aneurysms.

Identifier: ORPHA:231160
Parent terms: is a Genetic neurovascular malformation; is a Neurovascular malformation

Associated genes (5):
- ANGPTL6 (angiopoietin like 6): disease-causing germline mutation(s) (loss of function), PMID:29304371
- COL3A1 (collagen type III alpha 1 chain): candidate gene tested, (not yet assessed) PMID:22241462
- ENG (endoglin): major susceptibility factor, PMID:19299629
- TGFBR3 (transforming growth factor beta receptor 3): candidate gene tested, (not yet assessed) PMID:19299629
- THSD1 (thrombospondin type 1 domain containing 1): disease-causing germline mutation(s), PMID:27895300
